# Sandoz 58-035

Organism: Homo sapiens
Source: Probes & Drugs

Targets (4):
- BLM (BLM RecQ like helicase): biochemical pActivity 6.05
- PMP22 (peripheral myelin protein 22): biochemical pActivity 4.07
- SMN1 (survival of motor neuron 1, telomeric): biochemical pActivity 8.49
- SOAT1 (sterol O-acyltransferase 1): biochemical pActivity 6.52
